Organism: Homo sapiens
Source: Harmonizome dataset HMDB Metabolites of Enzymes
Set type: metabolite
Association: protein-metabolite associations by manual literature curation
Measurement: association by literature curation

Genes (34):
- APOA1 (apolipoprotein A1)
- APOA4 (apolipoprotein A4)
- APOA5 (apolipoprotein A5)
- APOB (apolipoprotein B)
- APOC3 (apolipoprotein C3)
- APOE (apolipoprotein E)
- CD36 (CD36 molecule (CD36 blood group))
- CEL (carboxyl ester lipase)
- CES1 (carboxylesterase 1)
- CETP (cholesteryl ester transfer protein)
- CPT1A (carnitine palmitoyltransferase 1A)
- CPT1B (carnitine palmitoyltransferase 1B)
- CPT2 (carnitine palmitoyltransferase 2)
- DGAT1 (diacylglycerol O-acyltransferase 1)
- DGAT2 (diacylglycerol O-acyltransferase 2)
- LIPA (lipase A, lysosomal acid type)
- LIPC (lipase C, hepatic type)
- LIPE (lipase E, hormone sensitive type)
- LIPF (lipase F, gastric type)
- LIPG (lipase G, endothelial type)
- LPL (lipoprotein lipase)
- MGLL (monoglyceride lipase)
- MOGAT1 (monoacylglycerol O-acyltransferase 1)
- MOGAT2 (monoacylglycerol O-acyltransferase 2)
- MOGAT3 (monoacylglycerol O-acyltransferase 3)
- MTTP (microsomal triglyceride transfer protein)
- P4HB (prolyl 4-hydroxylase subunit beta)
- PLB1 (phospholipase B1)
- PNLIP (pancreatic lipase)
- PNLIPRP1 (pancreatic lipase related protein 1)
- PNLIPRP2 (pancreatic lipase related protein 2 (gene/pseudogene))
- PNPLA3 (patatin like domain 3, 1-acylglycerol-3-phosphate O-acyltransferase)
- PNPLA4 (patatin like domain 4, phospholipase and triacylglycerol lipase)
- SLC27A1 (solute carrier family 27 member 1)

Gene set: TG(24:1(15Z)/o-18:0/20:4(8Z,11Z,14Z,17Z))
Link: http://www.hmdb.ca/metabolites/HMDB52392
